Organism: Homo sapiens
Source: miEAA, miRPathDB KEGG mature

microRNAs (33):
hsa-let-7a-5p hsa-miR-1203 hsa-miR-126-3p hsa-miR-135a-5p hsa-miR-143-3p hsa-miR-146a-5p hsa-miR-146b-5p hsa-miR-184 hsa-miR-199a-5p hsa-miR-19a-3p hsa-miR-200b-3p hsa-miR-200c-3p hsa-miR-203a-3p hsa-miR-21-5p hsa-miR-223-3p hsa-miR-23a-3p hsa-miR-23b-3p hsa-miR-34a-5p hsa-miR-34b-5p hsa-miR-361-3p hsa-miR-429 hsa-miR-451a hsa-miR-4643 hsa-miR-4670-3p hsa-miR-4804-5p
hsa-miR-503-5p hsa-miR-532-5p hsa-miR-6770-3p hsa-miR-708-5p hsa-miR-7152-3p hsa-miR-887-3p hsa-miR-892b hsa-miR-98-5p

microRNA set: NF-kappa B signaling pathway
